GO term: cellular hyperosmotic response
Species: Gallus gallus
Database: Gene Ontology annotations
Description: Any process that results in a change in state or activity of a cell (in terms of movement, secretion, enzyme production, gene expression, etc.) as a result of detection of, or exposure to, a hyperosmotic environment, i.e. an environment with a higher concentration of solutes than the organism or cell.
Identifier: GO:0071474
Synonyms: cellular HOG response; cellular hypertonic response; cellular response to hypertonicity
Parent terms: is a hyperosmotic response; is a cellular response to osmotic stress
Aspect: biological process
Evidence codes: IBA biological aspect of ancestor; IEA electronic annotation

Genes annotated directly (1):
- STK39 (serine/threonine kinase 39): involved in, IBA; IEA

Genes annotated directly: involved in, IEA (4):
AQP1 RCSD1 WNK1 YBX3
